GO term: fatty acid synthase activity
Species: Mus musculus
Database: Gene Ontology annotations
Description: Catalysis of the reaction: acetyl-CoA + n malonyl-CoA + 2n NADPH + 2n H+ = long-chain fatty acid + n+1 CoA + n CO2 + 2n NADP+.
Identifier: GO:0004312
Synonyms: fatty-acid synthase activity
Parent terms: is a acyltransferase activity, transferring groups other than amino-acyl groups
Aspect: molecular function
Evidence codes: IBA biological aspect of ancestor; IDA direct assay; IEA electronic annotation; IMP mutant phenotype; ISO sequence orthology; NAS non-traceable author statement; TAS traceable author statement

Genes annotated directly (1):
- Fasn (fatty acid synthase): enables, IMP (part of lipid biosynthetic process) PMID:16054078; IDA (part of lipid biosynthetic process; occurs in cytosol) PMID:16054098; IDA PMID:22331133; TAS PMID:25565205; 5 more

Complexes and other annotated entities (1):
- Fatty acid synthase complex: enables, NAS PMID:39979457
